Organism: Mus musculus (genes given as human orthologs)
Source: Harmonizome dataset MPO Gene-Phenotype Associations
Set type: phenotype
Association: gene-phenotype associations from phenotyping studies of knockout mice
Measurement: association by various assays depending on phenotype

Genes (33):
BGLAP, PAX8, MARK2, KIT, GNRHR, PSAP, FANCL, KISS1R, FGF9, NR5A2, CUL4A, ADGRG2, AFF4, HSF2, LGR4, ATAT1, LHCGR, AR, RXFP1, HMGA1, LOC101929327, AHR, NHLH2, ADIPOR2, FSHR,
MAP7, RLN1, PARL, CIP2A, GHR, LHB, ENO4, SULT1E1

Gene list: small epididymis
decrease in the average size of the elongated structure connected to the posterior surface of the testis that transports, stores, and matures spermatozoa between testis and vas deferens (Mammalian Phenotype Ontology, MP_0004930)
Link: http://www.informatics.jax.org/searches/Phat.cgi?id=MP:0004930
